Transcription factor: PHF20 (PHD finger protein 20)
Species: Homo sapiens
Database: ChEA3 tissue library, prostate
Content: genes co-expressed with the factor in samples of this tissue

Co-expressed genes (300):
SNRNP48, FRG1FP, PIGX, RP11-744K17.8, APOOL, TM7SF2, RPF2, THOC2, KBTBD6, PURA, RPS26, ST13P2, SRP72, AC009950.1, KIF3A, PIGM, FOXP3, DBIL5P, MIEN1, DDX46, CCDC34, FAHD1, ENOX2, DNAJC30, SDAD1,
PRPF40A, GCDH, YWHAEP1, PBRM1, TOPORS, MESD, CCDC59, TDG, GCC1, SMC3, CWF19L2, METRN, STAG3L4, EPN3, FRG1CP, LIPT2, DHRS7B, RBMX2, TENT4B, HMGB1P5, DNASE2, SLC25A17, PECR, BAZ1B, CDADC1,
RPL23AP57, SUPT4H1, MMAB, SRPK2, RP11-542C16.2, NAA15, NKAPD1, TIMM8B, CTR9, PTGDR2, RP11-692M12.5, GDF11, RP11-48B14.1, MGMT, RMND5B, SMDT1, RP11-130L8.3, RPL12P12, RP11-1081M5.3, HMGN1P38, COPS6, RPL5P9, RP11-345J4.5, SPDYE7P, HMGB1P1,
SRPK2P1, RP11-290O12.1, SH2D7, FIBP, DEGS2, GINS2, MNS1, GGTA2P, GPATCH1, RP4-785G19.2, RP11-315D16.2, MAPDA, CTU1, ANAPC7, UBE2V1, FAM133DP, RP11-356M20.2, B3GNT4, GAGE1, MRPS11, RP11-259G18.1, CTC-484M2.1, DND1, DGCR6, RP11-983G14.3,
BNIP3P1, RPL13A, RP11-10G12.2, MGC2752, YBX1P1, MPV17L2, ST13P15, NKPD1, PPP1R27, RPL12P42, EIF2S2P4, KIF3B, RP11-734E19.1, TIMM22, COA8, CCDC74BP1, DALRD3, TMEM223, ANKRD16, PPP2R2A, HSDL2, LYRM7, C17orf67, BRICD5, ANKRD19P,
GS1-309P15.4, NPM1P4, SHC1P2, RPS8P10, SLC39A4, ZNF497, SUN3, RP11-36C20.1, SLC46A1, RPL23AP38, SIL1, CABP7, SLA2, TERF2IP, TYW2, RPSAP75, BAG5, FOXH1, RSPH9, LIN7B, FUZ, SEC63, RWDD4P2, BP-2189O9.2, MTND4P30,
ARHGAP19-SLIT1, LL0XNC01-131B10.2, MTDH, ANKRD20A17P, PHAX, RPL21P122, ZNF257, OAZ1, OR8B6P, UBE3A, CCDC25, FGFBP3, AC007192.4, RPL12P27, CTC-479C5.12, ST13P3, RPL13AP6, TBCAP3, GKAP1, RP11-480O10.2, RP11-234N17.1, KLHL8, PHKG1, CCDC107, DNAJC17,
TTF1, USP27X, HDDC2, RP11-3B12.4, FARP2, JMJD8, TREX2, RPL23AP31, UBE2D4, CCDC174, NSRP1, EIF2S2P2, DPP6, CCL15, SLC13A1, GP1BB, DGAT1, BRD7P2, RPL13AP3, TIMM13, RP11-23E10.4, RP11-434D2.9, RPL5P12, SIX3, MRPL30,
COIL, ALKBH7, TRUB2, HSP90AA2P, CISD3, QTGAL, RP11-443I9.1, NSA2, RPL5P24, BCLAF1, TTC36, HMGN2P3, DBT, ZNF771, C11orf71, KB-1027C11.4, ZC2HC1C, QRSL1, FAM110A, PRPF6, HOXC9, RP11-90O23.1, RNASEK-C17orf49, RP11-54D18.4, RSRC1,
CRK, PIPSL, CTC-454I21.3, SLC25A48, RP11-24B13.2, CIMIP2A, CTD-2192J16.22, PAICSP1, RTL10, P2RY11, AIPL1, AC091492.2, SLC4A1APP1, LYPD4, POLR3K, VPS35L, AC008686.1, MEA1, CTC-260F20.3, WDR55, OR7E14P, FAM221B, GABBR2, AP3S2, NUCLEOLIN,
NOP9, FIMP1, AD000671.6, CMB9-22P13.1, RP1-296G17.3, SNRNP35, KNOP1, SRD5A3, UBTFL9, RP11-701I24.1, NR2C2AP, DIS3L, GBP1P1, DDX24, REEP3, RP5-928E24.4, PHKB, EMILIN3, PPP1R14D, ABC13-47488600E17.1, ZNF3, STK16, MXD3, EIF5B, CSTL1,
ECE2, ORMDL2, RPL38, NR1I3, CRLF2, RPL12P13, PPM1N, ZNF414, KRTAP5-4, PSMD10P2, TMEM140, BCDIN3D, LSMEM2, HADHA, SHCBP1L, RPL35A, FAM78A, FRG1EP, RPS11P6, MED31, TEKT3, EXOSC9, RP11-93O17.2, CNTD1, RPL7L1
